Organism: Mus musculus
Source: Mouse Genome Informatics, Mammalian Phenotype annotations of single-gene genotypes

Genes whose perturbation gives this phenotype (6):
- Ctsa (cathepsin A): Ctsa<tm1.1Avps>/Ctsa<tm1.1Avps> PMID:18391110
- Efemp1 (epidermal growth factor-containing fibulin-like extracellular matrix protein 1): Efemp1<tm2Lmar>/Efemp1<tm2Lmar> PMID:17872905
- Efemp2 (epidermal growth factor-containing fibulin-like extracellular matrix protein 2): Efemp2<tm1.1Chu>/Efemp2<tm1.1Chu> PMID:26178373
- Lox (lysyl oxidase): Lox<tm1Soin>/Lox<tm1Soin> PMID:16192629
- Loxl1 (lysyl oxidase-like 1): Loxl1<tm1Tili>/Loxl1<tm1Tili> PMID:14745449
- Scd1 (stearoyl-Coenzyme A desaturase 1): Scd1<ab>/Scd1<ab> PMID:631559

Further genes annotated to more specific terms (1):
Fbn1

Phenotype: abnormal cutaneous elastic fiber morphology
any structural anomaly of the slender connective tissue fiber in the extracellular matrix of skin tissue that is composed of microfibrils and amorphous elastin and is characterized by great elasticity
Identifier: MP:0008418
Synonyms: abnormal cutaneous elastic fibre morphology; abnormal dermal elastic fiber morphology; abnormal dermal elastic fibre morphology
Parent terms: is a abnormal skin morphology
Child terms with annotated genes: abnormal cutaneous microfibril morphology (1)
